Organism: Danio rerio
Source: ZFIN single-gene phenotypes, by affected structure or process
Aspect: biological process

Genes whose perturbation gives this phenotype (1):
- ywhaba (tyrosine 3-monooxygenase/tryptophan 5-monooxygenase activation protein, beta polypeptide a): (decreased occurrence) WT + MO2-ywhaba ZDB-PUB-110110-33; (decreased occurrence) WT + MO1-ywhaba ZDB-PUB-110110-33

Further genes annotated to more specific terms (1):
- jmjd6 (jumonji domain containing 6, arginine demethylase and lysine hydroxylase)

Phenotype: phagocytosis, engulfment
The internalization of bacteria, immune complexes and other particulate matter or of an apoptotic cell by phagocytosis, including the membrane and cytoskeletal processes required, which involves one of three mechanisms: zippering of pseudopods around a target via repeated receptor-ligand interactions, sinking of the target directly into plasma membrane of the phagocytosing cell, or induced uptake via an enhanced membrane ruffling of the phagocytosing cell similar to macropinocytosis.
Identifier: GO:0006911
Parent terms: is a plasma membrane invagination; part of phagocytosis
Child terms with annotated genes: engulfment of apoptotic cell (1)
